Organism: Homo sapiens
Source: miEAA, miRWalk Organs mature

microRNAs (12):
hsa-miR-1-3p, hsa-miR-155-5p, hsa-miR-195-5p, hsa-miR-204-5p, hsa-miR-21-5p, hsa-miR-22-3p, hsa-miR-221-3p, hsa-miR-222-3p, hsa-miR-25-3p, hsa-miR-26a-5p, hsa-miR-31-5p, hsa-miR-638

microRNA set: Myocytes Smooth Muscle
